NPFFR1
Homo sapiens, miEAA, miRTarBase mature

microRNAs (45):
hsa-miR-1225-3p, hsa-miR-1233-3p, hsa-miR-1827, hsa-miR-193b-5p, hsa-miR-2113, hsa-miR-3116, hsa-miR-3170, hsa-miR-3176, hsa-miR-3922-3p, hsa-miR-3929, hsa-miR-3943, hsa-miR-3976, hsa-miR-411-5p, hsa-miR-4266, hsa-miR-4438, hsa-miR-4478, hsa-miR-4633-5p, hsa-miR-4695-5p, hsa-miR-4722-5p, hsa-miR-4735-5p, hsa-miR-4768-3p, hsa-miR-4775, hsa-miR-4779, hsa-miR-4781-5p, hsa-miR-4794,
hsa-miR-485-5p, hsa-miR-5010-3p, hsa-miR-532-5p, hsa-miR-590-3p, hsa-miR-633, hsa-miR-6504-3p, hsa-miR-661, hsa-miR-664a-5p, hsa-miR-665, hsa-miR-6808-5p, hsa-miR-6832-5p, hsa-miR-6855-5p, hsa-miR-6872-3p, hsa-miR-6884-5p, hsa-miR-6890-5p, hsa-miR-6893-5p, hsa-miR-7151-3p, hsa-miR-7160-5p, hsa-miR-885-3p, hsa-miR-940
